Cell type: Reactive astrocyte, Brain
Species: Homo sapiens
Database: CellMarker 2.0
Papers: An update on reactive astrocytes in chronic pain. Journal of neuroinflammation 2019 (PMID 31288837)
Tissue: Brain
Condition: normal

Marker genes (6):
- AXIN2 (axin 2): review (PMID 31288837)
- CTNNB1 (catenin beta 1): review (PMID 31288837)
- MMP13 (matrix metallopeptidase 13): review (PMID 31288837)
- MMP2 (matrix metallopeptidase 2): review (PMID 31288837)
- NES (nestin): review (PMID 31288837)
- PLAUR (plasminogen activator, urokinase receptor): review (PMID 31288837)
